retinitis pigmentosa 80
Xenopus laevis, Alliance of Genome Resources disease annotations

A retinitis pigmentosa that has material basis in homozygous or compound heterozygous mutation in the IFT140 gene on chromosome 16p13.

Identifier: DOID:0061111
Synonyms: RETINAL CILIOPATHY DUE TO MUTATION IN THE RETINITIS PIGMENTOSA-1 GENE; RP80
Parent terms: is a autosomal recessive disease; is a retinitis pigmentosa
Evidence codes: IEA electronic annotation

Associated genes (1):
- ift140.L (intraflagellar transport 140 L homeolog): implicated via orthology, IEA based on IFT140 (Hsa)
